Organism: Mus musculus
Source: miEAA, GO Annotations indirect mature

microRNAs (160):
mmu-let-7b-5p, mmu-miR-10a-5p, mmu-miR-1192, mmu-miR-1194, mmu-miR-122-5p, mmu-miR-124-3p, mmu-miR-127-3p, mmu-miR-128-3p, mmu-miR-129-1-3p, mmu-miR-129-2-3p, mmu-miR-129-5p, mmu-miR-133a-3p, mmu-miR-136-5p, mmu-miR-140-5p, mmu-miR-144-3p, mmu-miR-145a-5p, mmu-miR-149-5p, mmu-miR-153-3p, mmu-miR-155-5p, mmu-miR-15a-5p, mmu-miR-17-5p, mmu-miR-181a-5p, mmu-miR-185-5p, mmu-miR-188-5p, mmu-miR-1897-5p,
mmu-miR-190a-5p, mmu-miR-1931, mmu-miR-1942, mmu-miR-1943-5p, mmu-miR-1951, mmu-miR-199a-3p, mmu-miR-199a-5p, mmu-miR-19b-3p, mmu-miR-1a-3p, mmu-miR-200a-3p, mmu-miR-203-5p, mmu-miR-204-5p, mmu-miR-206-3p, mmu-miR-210-3p, mmu-miR-211-5p, mmu-miR-2136, mmu-miR-216a-5p, mmu-miR-216b-5p, mmu-miR-218-5p, mmu-miR-22-3p, mmu-miR-223-3p, mmu-miR-23b-3p, mmu-miR-24-3p, mmu-miR-26a-5p, mmu-miR-27a-3p,
mmu-miR-27b-3p, mmu-miR-297a-5p, mmu-miR-297b-3p, mmu-miR-29a-3p, mmu-miR-29b-3p, mmu-miR-29c-3p, mmu-miR-301b-3p, mmu-miR-3065-5p, mmu-miR-3068-5p, mmu-miR-3071-5p, mmu-miR-3077-3p, mmu-miR-3089-5p, mmu-miR-3095-3p, mmu-miR-3098-5p, mmu-miR-30e-5p, mmu-miR-31-5p, mmu-miR-3106-5p, mmu-miR-324-3p, mmu-miR-329-3p, mmu-miR-335-3p, mmu-miR-339-5p, mmu-miR-340-5p, mmu-miR-343, mmu-miR-344d-3p, mmu-miR-344e-3p,
mmu-miR-3470a, mmu-miR-3471, mmu-miR-3473a, mmu-miR-3473c, mmu-miR-3475-3p, mmu-miR-34a-5p, mmu-miR-34b-5p, mmu-miR-34c-5p, mmu-miR-3572-3p, mmu-miR-362-3p, mmu-miR-362-5p, mmu-miR-363-5p, mmu-miR-384-3p, mmu-miR-3961, mmu-miR-410-3p, mmu-miR-411-5p, mmu-miR-425-5p, mmu-miR-431-5p, mmu-miR-433-3p, mmu-miR-433-5p, mmu-miR-434-3p, mmu-miR-434-5p, mmu-miR-450b-5p, mmu-miR-451a, mmu-miR-466a-3p,
mmu-miR-466d-3p, mmu-miR-466d-5p, mmu-miR-466e-3p, mmu-miR-466f, mmu-miR-466f-3p, mmu-miR-466h-5p, mmu-miR-466i-3p, mmu-miR-466i-5p, mmu-miR-466j, mmu-miR-466k, mmu-miR-466l-5p, mmu-miR-466m-3p, mmu-miR-466m-5p, mmu-miR-466n-3p, mmu-miR-466n-5p, mmu-miR-466o-3p, mmu-miR-467g, mmu-miR-493-3p, mmu-miR-494-3p, mmu-miR-495-3p, mmu-miR-499-5p, mmu-miR-501-5p, mmu-miR-5101, mmu-miR-5104, mmu-miR-5107-5p,
mmu-miR-5114, mmu-miR-5123, mmu-miR-5133, mmu-miR-532-3p, mmu-miR-539-5p, mmu-miR-541-5p, mmu-miR-546, mmu-miR-590-3p, mmu-miR-592-5p, mmu-miR-669a-5p, mmu-miR-669b-5p, mmu-miR-669f-3p, mmu-miR-669f-5p, mmu-miR-669l-5p, mmu-miR-669m-3p, mmu-miR-669m-5p, mmu-miR-669n, mmu-miR-669p-5p, mmu-miR-673-5p, mmu-miR-675-5p, mmu-miR-680, mmu-miR-690, mmu-miR-692, mmu-miR-706, mmu-miR-741-3p,
mmu-miR-758-3p, mmu-miR-760-5p, mmu-miR-764-5p, mmu-miR-7b-5p, mmu-miR-876-5p, mmu-miR-882, mmu-miR-883a-3p, mmu-miR-883b-3p, mmu-miR-883b-5p, mmu-miR-9-5p

microRNA set: Z disc (GO:0030018)
